Transcription factor: HOXB6 (homeobox B6)
Species: Homo sapiens
Database: ChEA3 tissue library, pancreas
Content: genes co-expressed with the factor in samples of this tissue

Co-expressed genes (300):
HOXB5, HOXB3, HOXB4, ADGRE5, PIF1, CCHCR1, HOXC8, CLUH, PLCB3, CCNO, HOXB7, AKAP1, QTGAL, POLE, IQGAP3, HOXC6, CPNE7, NCLN, EPHA2, KIF18B, PUS1, NFATC2IP, RCCD1, PYGB, HPCAL1,
TONSL, CCDC137, DBF4B, ATAD3B, MKI67, SLC29A2, BRAT1, KLHL17, ANKRD13B, SEPTIN9, SIRT7, PXN, TIMM44, DDX11, HOXA13, BOP1, DVL1, HRH1, PELP1, TROAP, ZNF341, GTSE1, PRICKLE3, HFE, MYBBP1A,
DHX34, TMEM44, MIIP, DAZAP1, RP11-552F3.12, KRI1, DTX2, CENPE, DPP9, FAAP100, ARHGAP11B, CLCN2, CENPF, XYLT2, USP21, MUS81, FBXL6, FHL2, TBCD, SLFN13, SNX8, REXO1, GTPBP3, NDE1, WDR27,
CNTROB, NOC2L, WDR62, TEDC1, DDX51, PPAN, ENTREP3, SLC25A10, PRR11, CDAN1, VARS2, TMCO6, SMC4, DNMBP, SMPD4, ATP8B3, MORC2, NDUFV1, TRIM65, TCOF1, LBHD1, ATP6V0CP1, TRIM31, HOXA6, PLPP2,
SAMD10, C1orf159, FBF1, TRERF1, OSBPL1A, CPTP, TRMT1, ADAMTSL5, LRRC45, ARMC7, DNAAF5, ATP2C2, EVPL, NUP85, C11orf68, ZNF696, ABHD11, TACC3, SLC26A6, PRR22, ARHGAP27, DDX54, BCAN, SAPCD2, CHAF1A,
ADCK5, PHLDA2, MIER2, KIF22, NADK, ATAD3A, MTA1, C1QTNF12, TRABD, KNTC1, PEX14, GATD1, SPNS1, LRFN4, ARHGAP39, PEX10, SCRIB, DGAT1, DHX37, NECAB3, FANCA, OPLAH, ZNF598, NOC4L, LAG3,
STK11, CASP8, ACTMAP, VPS37B, NLRX1, TUT1, CEP131, DCAF15, TRABD2A, SARS2, SLC67A1, RP11-533K9.3, ATAD5, DNAAF3, PAX9, TTC31, NELFA, NUP62, NAGPA, MAP3K11, PRXL2B, RPUSD1, TNRC18, WDR55, EFHD2,
CRYGS, IGHMBP2, CCNF, HSF1, SLFNL1, ABCD1, SIRT6, ESRRA, RHBDF2, HROB, TRIM15, DPRXP4, PPARG, CDK11B, MYO1E, TBL3, DUS1L, MAZ, STK25, NDOR1, CAPN15, QPCTL, TRPV1, YDJC, BRME1,
UNKL, NCOR2, BRD9, ESPL1, PIAS3, NOP2, KIF4A, GNL3LP1, KIF23, SLC16A3, PPRC1, OR6L1P, RP11-434D2.10, MEN1, ZNF707, RP11-22B23.1, TRMT2A, PTPN14, KRT8P12, MAP3K14, SLC8B1, HOXC11, MTG2, SAPCD1, KNL1,
ZBTB45P1, SNORC, RARG, KMT2B, SPRN, SAMD1, FASTKD4, SF3A2, SLC4A2, MUTYH, XRCC3, EML4, INTS1, MYO18A, GLI4, SGO2, FAM111A, PYCR1, FBXL18, INF2, TRAF2, SLC68A1, STX10, SIM2, HOXB9,
BDH1, NACC1, EN2, CPAP, GRIN2D, SIGMAR1, TRIM11, TAFAZZIN, SLC35F2, PDCD11, INTS11, CIT, NGEF, POLRMT, SLC4A11, ARHGEF39, TOP1MT, HGS, NEU4, CEP250, AHNAK2, IGF2BP2, PHLDA1, RECQL4, LRWD1,
TMEM120B, OSR2, MYO1C, ANKRD11, CTBP2, BCL9L, ETV4, LRRC14, SLC16A5, APC2, DENND3, GRTP1, SLC9A2, SH3RF2, RBCK1, STIL, METAP1D, HSPBP1, ZNF787, KIAA2013, LSG1, NSUN5, HOXC9, PIDD1, CCDC142
